neuron fate specification
Homo sapiens, Gene Ontology annotations

The process in which a cell becomes capable of differentiating autonomously into a neuron in an environment that is neutral with respect to the developmental pathway. Upon specification, the cell fate can be reversed.

Identifier: GO:0048665
Parent terms: is a cell fate specification; part of neuron fate commitment
Child terms with annotated genes: spinal cord motor neuron cell fate specification (3)
Aspect: biological process
Evidence codes: IBA biological aspect of ancestor; IEA electronic annotation; IMP mutant phenotype; ISS sequence or structural similarity

Genes annotated directly (4):
- MIR125A (microRNA 125a): involved in, IMP (occurs in embryonic stem cell) PMID:22357933
- SMAD4 (SMAD family member 4): involved in, IMP (occurs in embryonic stem cell) PMID:22357933
- ISL2 (ISL LIM homeobox 2): involved in, IEA; IBA
- ISL1 (ISL LIM homeobox 1): involved in, IEA; ISS; IBA

Genes annotated directly: involved in, ISS; IEA (6):
MYT1L ASCL1 PRDM12 DLL1 POU3F2 POU4F1

Further genes annotated to more specific terms (3):
- LMO4 (LIM domain only 4)
- MNX1 (motor neuron and pancreas homeobox 1)
- SERTM2 (serine rich and transmembrane domain containing 2)
